Organism: Rattus norvegicus
Source: miEAA, GO Annotations indirect mature

microRNAs (1):
- rno-miR-17-5p

microRNA set: clathrin-uncoating ATPase activity (GO:1990833)
